chr23 4355778 4357242
Gallus gallus, miEAA, miRBase Cluster precursor

microRNAs (3):
- gga-mir-12248
- gga-mir-133c
- gga-mir-1b
